# HOXB6 (homeobox B6)

Organism: Homo sapiens
Source: ChEA3 tissue library, retina
Content: genes co-expressed with the factor in samples of this tissue

Co-expressed genes (300):
HOXA6, PITX1, HOXC6, HOXA5, HOXA7, HHEX, HOXA3, SVEP1, PDCD6, HOXB3, HOXB5, RP11-354B3.1, ANXA2R, HOXC5, MYPN, SSTR1, HOXB7, SAMD9, RP11-810P12.1, DUSP9, CTD-2116N17.1, BRIX1, ALPK2, HOXC13, OSBPL5,
HOXC10, HOXB2, CAVIN3, STUM, CTD-2228K2.1, RHOG, CPS1, HNRNPA1P33, MAGEA3, ZFHX3, RASL11A, MCRIP2P1, GDA, RP11-748H22.1, SLC43A3, S100P, TPT1P12, ART1, LY6K, HOXA11, MAGEB2, HOXC11, PKP3, RP11-470B22.1, PAGE1,
TNFSF9, HOXA10, RPS24P17, TEKTIP1, SLC12A3, C11orf86, HOXA13, GPATCH4, ABCC4, CT83, HOXA4, ALPI, PSCA, AGFG2, MAGEB6, MISP, ALPP, ALPG, RRM1, CTC-295J13.3, RAP2CP1, POU2AF2, CD70, AKAP8P1, NXPE2,
PPARG, H2AC19, PRSS21, IGHV1OR15-4, RP11-361C13.1, BST2, RP3-406C18.1, TFRC, MRPS35P3, PCSK9, HOXA10-HOXA9, SLC7A5P2, PRDM15, TLX3, RP11-599B13.9, RP11-736N17.9, PNKDP1, RP11-471M2.4, CTD-2139B15.1, MID1IP1, PLEKHF1, MFSD12, AC087762.1, ZBTB45P2, FOXN1,
PTGS1, RP11-762N20.1, MAGEA6, NPY4R2, MAGEA9, HOXB4, SPINK6, LRFN4, WNT5A, CCN5, TPBG, CYB5B, CARD10, LENG9, EIF1P4, C19orf33, COL7A1, HOXA2, RP1-85D24.1, ZNF622, AC006130.4, RPL18P13, RP1-169K13.3, MRPS34, MRM3,
HMG20B, CIMAP1B, PDF, H3P26, SLC25A24P1, CAPG, COL4A6, RP11-145E5.5, CTB-75G16.1, PTGES, SKAP2, PPAN, PRAC2, ASB9, RP11-144G6.13, AC092570.1, ENPP7, MRI1, CD24P2, PRPS2, NNMT, MSLN, SAPCD2P3, ZG16B, H4C9,
GATA2, NKX2-8, H3C15, H3C14, IGFL1P1, PRR23A, TWIST2, ARRDC2, HTATIP2, AL022578.1, GLP2R, RP11-313M3.1, TLR6, CDYL2, SSU72L4, ABCC2, FOXF2, SLX1A, RP1-142F18.2, NPY4R, DNMT3L, TSR1, RPS2P25, QPCTL, FGL1,
MRPL36, RP11-775A1.2, HRCT1, CH17-38B12.4, PRRX2, RNF182, FOXL1, RP11-448K10.1, PZP, SNX18P2, PTMAP4, MSLNL, KCNK15, ADGRE5, IMPA2, MYC, MTND3P1, H1-1, SSU72P6, H3C13, CTD-2015B23.2, BARHL1, CENPN, TMEM200B, OXCT1,
COLGALT1, OR51R1P, OAS1, LGALS9B, CTB-159G17.4, FOXL2, RP11-21G15.1, CHAF1A, RP11-573D15.1, ASS1P1, H2AC12, H3C9P, MTG2, HRH1, TRIP13, VMP1, KRT8P47, CTC-479C5.11, AC002366.3, RP11-460N20.3, GNB1L, ASF1B, PLEKHH3, KAZALD1, S100A4,
CASP4, NKX2-3, PRR25, CTC-429P9.4, EPPK1, EPGN, RNY4P13, DNAJC21, SLFN12, RP13-766D20.1, ZNF831, IL27RA, PRTN3, H2BC12, IFRD2, PSMA7, CLDN7, PDE1A, ECEL1P1, TMEM238, UBA52P6, EVPLL, HES7, SPC24, THOC3,
MICB, CFD, SAC3D1, AC016577.1, ITGA2, HAUS7, GJB3, SYT12, CTD-3222D19.2, CITED4, SEC14L4, OGFR, HMGN1P16, ANXA8, MRGBP, PASD1, FOXF1, OTULINL, RNASEH2A, PIM3, OASL, LPAR1, P2RX5, C17orf67, EN2,
POLD1, DYNC2I2, ORC1, PPP1R35, RP11-666O2.4, TNFRSF11B, RHOV, ETV4, RP3-363L9.1, MAGEB17, CEBPB, MRM1, H3C10, RP1-4G17.5, SNRPCP5, FZD10, H3C4, AC009133.22, ECEL1P3, MYO19, ICAM5, GOLPH3, TMPRSS9, MRPS24, RP11-762B21.5
